Organism: Homo sapiens
Source: Harmonizome dataset CTD Gene-Chemical Interactions
Set type: chemical
Association: gene-chemical associations by manual literature curation
Measurement: association by literature curation

Genes (64):
- ACTA2 (actin alpha 2, smooth muscle)
- AGT (angiotensinogen)
- ALB (albumin)
- BAD (BCL2 associated agonist of cell death)
- BCL2 (BCL2 apoptosis regulator)
- BCL2L1 (BCL2 like 1)
- CAT (catalase)
- CAV1 (caveolin 1)
- CCL2 (C-C motif chemokine ligand 2)
- CCL22 (C-C motif chemokine ligand 22)
- CCL7 (C-C motif chemokine ligand 7)
- CCN2 (cellular communication network factor 2)
- CCNA2 (cyclin A2)
- CD44 (CD44 molecule (IN blood group))
- CD68 (CD68 molecule)
- CDKN1A (cyclin dependent kinase inhibitor 1A)
- CRP (C-reactive protein)
- CSF1 (colony stimulating factor 1)
- CSF3 (colony stimulating factor 3)
- CYB5B (cytochrome b5 type B)
- CYP1A2 (cytochrome P450 family 1 subfamily A member 2)
- CYP2A6 (cytochrome P450 family 2 subfamily A member 6)
- CYP2A7 (cytochrome P450 family 2 subfamily A member 7)
- CYP2E1 (cytochrome P450 family 2 subfamily E member 1)
- GCLC (glutamate-cysteine ligase catalytic subunit)
- GPT (glutamic--pyruvic transaminase)
- GSR (glutathione-disulfide reductase)
- HGF (hepatocyte growth factor)
- HMOX1 (heme oxygenase 1)
- HP (haptoglobin)
- ICAM1 (intercellular adhesion molecule 1)
- IL10 (interleukin 10)
- IL6 (interleukin 6)
- KRAS (KRas proto-oncogene, GTPase)
- LEP (leptin)
- MAPK1 (mitogen-activated protein kinase 1)
- MAPK3 (mitogen-activated protein kinase 3)
- MAPK8 (mitogen-activated protein kinase 8)
- MAPK9 (mitogen-activated protein kinase 9)
- MMP13 (matrix metallopeptidase 13)
- MMP14 (matrix metallopeptidase 14)
- MMP2 (matrix metallopeptidase 2)
- MMP9 (matrix metallopeptidase 9)
- NOS3 (nitric oxide synthase 3)
- NQO1 (NAD(P)H quinone dehydrogenase 1)
- PCNA (proliferating cell nuclear antigen)
- POR (cytochrome p450 oxidoreductase)
- PROS1 (protein S)
- RAF1 (Raf-1 proto-oncogene, serine/threonine kinase)
- RELA (RELA proto-oncogene, NF-kB subunit)
- RPS6KA1 (ribosomal protein S6 kinase A1)
- RPS6KB1 (ribosomal protein S6 kinase B1)
- SAR1A (secretion associated Ras related GTPase 1A)
- SMAD2 (SMAD family member 2)
- SOD1 (superoxide dismutase 1)
- TGFB1 (transforming growth factor beta 1)
- TGFBR1 (transforming growth factor beta receptor 1)
- TGFBR2 (transforming growth factor beta receptor 2)
- TIMP1 (TIMP metallopeptidase inhibitor 1)
- TIMP2 (TIMP metallopeptidase inhibitor 2)
- TNF (tumor necrosis factor)
- TNFRSF10B (TNF receptor superfamily member 10b)
- TNFRSF1A (TNF receptor superfamily member 1A)
- TNFSF10 (TNF superfamily member 10)

Gene set: Dimethylnitrosamine
Link: http://ctdbase.org/detail.go?type=chem&acc=D004128
